# filopodium

Organism: Homo sapiens
Source: Gene Ontology annotations
Aspect: cellular component
Evidence codes: IBA biological aspect of ancestor; IDA direct assay; IEA electronic annotation; IMP mutant phenotype; ISS sequence or structural similarity

Thin, stiff, actin-based protrusion extended by the leading edge of a motile cell such as a crawling fibroblast or amoeba, or an axonal or dendritic growth cone, or a dendritic shaft.

Genes annotated directly (39):
- CDC42 (cell division cycle 42): located in, IDA PMID:11035016
- VCAM1 (vascular cell adhesion molecule 1): located in, IDA PMID:12082081
- CD302 (CD302 molecule): located in, IDA PMID:17947679; IEA
- PODXL (podocalyxin like): located in, IDA PMID:18456258; IEA
- GPM6A (glycoprotein M6A): is active in, IBA | located in, ISS; IEA
- CXADR (CXADR cell adhesion molecule): located in, ISS
- ACTA2 (actin alpha 2, smooth muscle): located in, ISS (part of mesenchymal stem cell)
- WASH3P (WASP family homolog 3, pseudogene): located in, IDA PMID:18159949; IEA
- TWF2 (twinfilin actin binding protein 2): located in, IEA; ISS PMID:12807912
- ITGB1 (integrin subunit beta 1): located in, IDA (part of platelet) PMID:16803572; IEA
- ACTN2 (actinin alpha 2): located in, IDA PMID:12356918
- MYO1B (myosin IB): located in, ISS
- DAG1 (dystroglycan 1): located in, IDA PMID:18341635
- RDX (radixin): is active in, IBA | located in, ISS (part of thyroid follicular cell); IEA
- RAPGEF3 (Rap guanine nucleotide exchange factor 3): located in, IDA (part of thyroid follicular cell) PMID:21047789
- PPP1R9A (protein phosphatase 1 regulatory subunit 9A): is active in, IBA
- PPP1R9B (protein phosphatase 1 regulatory subunit 9B): is active in, IBA | located in, IDA PMID:19151759; IEA
- PDPN (podoplanin): located in, ISS
- SPEF1 (sperm flagellar and cilia associated 1): located in, IDA PMID:31473225; IEA
- LCP1 (lymphocyte cytosolic protein 1): located in, IMP PMID:16636079
- FSCN3 (fascin actin-bundling protein 3): is active in, IBA
- MTM1 (myotubularin 1): located in, IDA PMID:12118066; IEA
- DMD (dystrophin): located in, IDA (part of platelet) PMID:16803572
- VIL1 (villin 1): located in, IDA PMID:15342783; IEA
- EZR (ezrin): is active in, IBA | located in, IDA PMID:12082081; IDA (existence overlaps sphingosine-1-phosphate receptor signaling pathway) PMID:23106337
- MSN (moesin): is active in, IBA | located in, IDA PMID:12082081; IDA (part of endothelial cell) PMID:24065547
- TWF1 (twinfilin actin binding protein 1): located in, IEA; ISS PMID:12807912
- ACTC1 (actin alpha cardiac muscle 1): located in, ISS (part of mesenchymal stem cell)
- KITLG (KIT ligand): located in, IDA PMID:26522471; IEA
- ACTA1 (actin alpha 1, skeletal muscle): located in, ISS (part of mesenchymal stem cell)
- SCIMP (SLP adaptor and CSK interacting membrane protein): colocalizes with, ISS; IEA | located in, IEA
- SAMD14 (sterile alpha motif domain containing 14): is active in, IBA
- FSCN1 (fascin actin-bundling protein 1): is active in, IBA | located in, IDA PMID:20137952; IDA PMID:3525578; IEA
- RIPOR2 (RHO family interacting cell polarization regulator 2): located in, IDA PMID:17150207; IEA
- SPATA13 (spermatogenesis associated 13): located in, IDA PMID:17599059; IEA
- UTRN (utrophin): located in, IDA (part of platelet) PMID:16803572
- IQGAP2 (IQ motif containing GTPase activating protein 2): located in, IDA (part of platelet) PMID:12515716
- MYO3A (myosin IIIA): located in, IDA PMID:17021180
- ACTG2 (actin gamma 2, smooth muscle): located in, ISS (part of mesenchymal stem cell)

Genes annotated directly: located in, ISS; IEA (8):
FGF13, RUFY3, SHTN1, TENM2, TM4SF19, TRPV4, TUBB3, UNC5C

Genes annotated directly: located in, IEA (30):
- CFL1 (cofilin 1)
- FARP1 (FERM, ARH/RhoGEF and pleckstrin domain protein 1)
- B4GALT1 (beta-1,4-galactosyltransferase 1)
- NGDN (neuroguidin)
- DYNC2I2 (dynein 2 intermediate chain 2)
- ITGB3 (integrin subunit beta 3)
- CDK5 (cyclin dependent kinase 5)
- ARL4C (ARF like GTPase 4C)
- ACP3 (acid phosphatase 3)
- BAIAP2 (BAR/IMD domain containing adaptor protein 2)
- FGD4 (FYVE, RhoGEF and PH domain containing 4)
- IGF2BP1 (insulin like growth factor 2 mRNA binding protein 1)
- DNALI1 (dynein axonemal light intermediate chain 1)
- ADGRA2 (adhesion G protein-coupled receptor A2)
- NHERF1 (NHERF family PDZ scaffold protein 1)
- ENAH (ENAH actin regulator)
- INPPL1 (inositol polyphosphate phosphatase like 1)
- RAPH1 (Ras association (RalGDS/AF-6) and pleckstrin homology domains 1)
- DYNC1H1 (dynein cytoplasmic 1 heavy chain 1)
- DEF6 (DEF6 guanine nucleotide exchange factor)
- EPHA4 (EPH receptor A4)
- MYO6 (myosin VI)
- ABI2 (abl interactor 2)
- NOS1AP (nitric oxide synthase 1 adaptor protein)
- MYO1G (myosin IG)
- UBE2Q1 (ubiquitin conjugating enzyme E2 Q1)
- LY6G6D (lymphocyte antigen 6 family member G6D)
- TIAM2 (TIAM Rac1 associated GEF 2)
- ABI1 (abl interactor 1)
- VASP (vasodilator stimulated phosphoprotein)

Genes annotated directly: is active in, IBA | located in, IEA (4):
- NF2 (NF2, moesin-ezrin-radixin like (MERLIN) tumor suppressor)
- MYO10 (myosin X)
- PALM (paralemmin)
- ERMN (ermin)

Further genes annotated to more specific terms (24):
ABITRAM, ANTXR1, AP2A1, APP, ARF6, CIB1, EPHB1, FMR1, FZD3, FZD9, GAP43, HLA-G, ITGA3, ITGAV, MAP2, MORN4, MYO3B, MYO5A, NLGN1, OSBPL3, SYNE2, TBC1D10C, TTYH1, UBE2K

Identifier: GO:0030175
Parent terms: is a actin-based cell projection
Child terms with annotated genes: filopodium membrane (18); filopodium tip (18); dendritic filopodium (2); growth cone filopodium (2)
